Organism: Homo sapiens
Source: Probes & Drugs

Targets (13):
- SNCA (synuclein alpha): biochemical pActivity 5.63
- HIF1A (hypoxia inducible factor 1 subunit alpha): biochemical pActivity 5.1
- APP (amyloid beta precursor protein): biochemical pActivity 6.29
- MAPT (microtubule associated protein tau): biochemical pActivity 5.79
- SKN-1: biochemical pActivity 4.87
- CYP3A4 (cytochrome P450 family 3 subfamily A member 4): biochemical pActivity 5.2
- RORC (RAR related orphan receptor C): biochemical pActivity 4.95
- TSHR (thyroid stimulating hormone receptor): biochemical pActivity 4.9
- HPGD (15-hydroxyprostaglandin dehydrogenase): biochemical pActivity 5.22
- ALDH1A1 (aldehyde dehydrogenase 1 family member A1): biochemical pActivity 4.55
- MAPK1 (mitogen-activated protein kinase 1): biochemical pActivity 5.1
- CYP2D6 (cytochrome P450 family 2 subfamily D member 6 (gene/pseudogene)): biochemical pActivity 5.8
- HSD17B10 (hydroxysteroid 17-beta dehydrogenase 10): biochemical pActivity 4.7

Compound: PARAROSANILINE
